SF-1126
Homo sapiens, Probes & Drugs

Targets (6):
- PIK3CA (phosphatidylinositol-4,5-bisphosphate 3-kinase catalytic subunit alpha): biochemical pActivity 6.45
- PIK3CG (phosphatidylinositol-4,5-bisphosphate 3-kinase catalytic subunit gamma): biochemical pActivity 5.75
- PIK3CD (phosphatidylinositol-4,5-bisphosphate 3-kinase catalytic subunit delta): biochemical pActivity 5.49
- MTOR (mechanistic target of rapamycin kinase): biochemical pActivity 5.97
- PIK3CB (phosphatidylinositol-4,5-bisphosphate 3-kinase catalytic subunit beta): biochemical pActivity 6.13
- PRKDC (protein kinase, DNA-activated, catalytic subunit): biochemical pActivity 6.45
